# R1BR(WBbt:0004046)

Organism: Caenorhabditis elegans
Source: WormEnrichr library Anatomic Associations WormBase 2018
Set type: genes associated with an anatomical structure

Genes (30):
arl-13 arl-6 atp-2 bbs-1 bbs-2 bbs-5 bbs-8 che-13 che-2 cwp-5 eat-20 flp-17 flp-5 ida-1 ins-2 klp-6 ldb-1 lov-1 mab-20 mab-3 mec-6 nphp-1 nphp-4 osm-12 osm-5
osm-9 pkd-2 sop-3 stam-1 unc-130
